GO term: protein kinase C inhibitor activity
Species: Gallus gallus
Database: Gene Ontology annotations
Description: Binds to and stops, prevents or reduces the activity of protein kinase C, an enzyme which phosphorylates a protein.
Identifier: GO:0008426
Synonyms: diacylglycerol-activated phospholipid-dependent PKC inhibitor activity; diacylglycerol-activated phospholipid-dependent protein kinase C inhibitor activity; PKC inhibitor activity
Parent terms: is a protein serine/threonine kinase inhibitor activity
Aspect: molecular function
Evidence codes: IEA electronic annotation; ISS sequence or structural similarity

Genes annotated directly (1):
- HSPB1 (heat shock protein family B (small) member 1): enables, IEA; ISS PMID:15135047
